Organism: Homo sapiens
Source: miEAA, miRTarBase mature

microRNAs (11):
hsa-miR-656-3p hsa-miR-4307 hsa-miR-1-3p hsa-miR-3606-3p hsa-miR-126-5p hsa-miR-33a-3p hsa-miR-513a-3p hsa-miR-613 hsa-miR-4795-3p hsa-miR-206 hsa-miR-513c-3p

microRNA set: FYB1
